GO term: lamellipodium morphogenesis
Species: Mus musculus
Database: Gene Ontology annotations
Description: A process that is carried out at the cellular level and in which the structure of a lamellipodium is organized.
Identifier: GO:0072673
Parent terms: is a lamellipodium organization; is a plasma membrane bounded cell projection morphogenesis
Aspect: biological process
Evidence codes: IBA biological aspect of ancestor; IDA direct assay; IEA electronic annotation; IGI genetic interaction; IMP mutant phenotype; ISO sequence orthology; ISS sequence or structural similarity

Genes annotated directly (8):
- Abi1 (abl interactor 1): acts upstream of or within, IMP (occurs in megakaryocyte) PMID:17664349
- Itgb1 (integrin beta 1 (fibronectin receptor beta)): involved in, IGI with UniProtKB:Q91YD5 (occurs in osteoclast) PMID:16995821
- Myo9b (myosin IXb): acts upstream of or within, IMP PMID:20566876 | involved in, IBA
- Plekho1 (pleckstrin homology domain containing O1): acts upstream of or within, IDA PMID:22553210; IMP PMID:22553210
- Snx1 (sorting nexin 1): involved in, ISS; ISO
- Snx2 (sorting nexin 2): involved in, ISS; IEA; ISO
- Wasf1 (WASP family, member 1): acts upstream of or within, IMP (occurs in megakaryocyte) PMID:17664349 | involved in, ISS; IEA; ISO
- Wasf2 (WASP family, member 2): acts upstream of or within, IMP (occurs in megakaryocyte) PMID:17664349
